estrogen biosynthetic process
Danio rerio, Gene Ontology annotations

The chemical reactions and pathways resulting in the formation of estrogens, C18 steroid hormones that can stimulate the development of female sexual characteristics. Also found in plants.

Identifier: GO:0006703
Synonyms: estrogen anabolism; estrogen biosynthesis; estrogen formation; estrogen synthesis; oestrogen biosynthesis; oestrogen biosynthetic process
Parent terms: is a estrogen metabolic process; is a hormone biosynthetic process; is a steroid hormone biosynthetic process
Aspect: biological process
Evidence codes: IBA biological aspect of ancestor; IDA direct assay; IEA electronic annotation

Genes annotated directly (1):
- hsd17b1 (hydroxysteroid 17-beta dehydrogenase 1): acts upstream of or within, IDA PMID:15026171; IDA PMID:17467981 | involved in, IEA; IBA

Genes annotated directly: involved in, IEA (4):
- hsd17b12a (hydroxysteroid 17-beta dehydrogenase 12a)
- zmp:0000001048 (zmp:0000001048)
- rdh8b (retinol dehydrogenase 8b)
- hsd17b12b (hydroxysteroid 17-beta dehydrogenase 12b)
